Gene set: L-Alanine
Species: Homo sapiens
Database: Harmonizome dataset DrugBank Drug Targets
Description: The L-enantiomer of alanine. (Chemical Entities of Biological Interest Ontology, CHEBI_16977)
Link: http://www.drugbank.ca/drugs/DB00160
Set type: drug
Association: protein-drug associations by manual literature curation
Measurement: association by literature curation

Genes (14):
- AARS1 (alanyl-tRNA synthetase 1)
- AARS2 (alanyl-tRNA synthetase 2, mitochondrial)
- ABAT (4-aminobutyrate aminotransferase)
- AGXT (alanine--glyoxylate aminotransferase)
- AGXT2 (alanine--glyoxylate aminotransferase 2)
- GPT (glutamic--pyruvic transaminase)
- GPT2 (glutamic--pyruvic transaminase 2)
- KYNU (kynureninase)
- NFS1 (NFS1 cysteine desulfurase)
- PHYKPL (5-phosphohydroxy-L-lysine phospho-lyase)
- SLC16A10 (solute carrier family 16 member 10)
- SLC1A4 (solute carrier family 1 member 4)
- SLC36A1 (solute carrier family 36 member 1)
- SLC7A8 (solute carrier family 7 member 8)
